Kinase: FASTK (Fas activated serine/threonine kinase)
Species: Homo sapiens
Database: KEA3, ARCHS4.coexp library
Content: genes co-expressed with the kinase across public RNA-seq samples

Co-expressed genes (300):
HGS, VARS1, MLLT1, CTDNEP1, RXRB, CPTP, SMG5, GIPC1, IMPDH1, TRIM28, ELMO3, GAK, PRRC2A, ZNF598, PPP4C, FLII, PITPNM1, MED15, STRN4, INTS11, DGKQ, SREBF1, MXD4, GTPBP6, SLC25A10,
NELFB, TYK2, CSNK1D, SLC2A4RG, PRKACA, SDF4, SKIC2, LENG8, TMEM214, VPS51, NAPRT, ATAD3A, ZNF768, INTS1, SEPTIN9, CAPNS1, DPP7, CDC37, TPD52L2, CCAR2, GPS1, CAPN1, GIGYF1, PTOV1, ADRM1,
SCAF1, CPSF1, SNRNP70, CAMTA2, EIF3G, LRFN4, PRR12, TELO2, EML3, APH1A, TMEM259, SCRIB, SYMPK, CLCN7, TEPSIN, GPAA1, MINK1, OGDH, ACADVL, TMUB1, FBXL19, CSNK1G2, ZC3H7B, SBF1, PGAP6,
IDUA, RBCK1, CHERP, NPEPL1, DGCR2, TNFRSF14, TAOK2, PPP1R12C, PLOD3, OGFR, NFE2L1, LGALS3BP, SF3A2, ABHD17A, RABL6, WDR6, CLPTM1, ENTPD6, YKT6, STK11, NOC2L, GLI4, ANKRD52, RAB1B, FBRSL1,
CHMP1A, MBD3, MAST2, SPATA20, RPS6KA4, ZFTRAF1, ARF5, INF2, ACAP3, AMDHD2, FBRS, CEP170B, LONP1, LZTS2, SH3GLB2, CARM1, NACC1, TNRC18, TSPAN4, PHRF1, MAFK, KAT2A, DAPK3, DVL1, PTPA,
PNPLA6, MICALL2, PNPLA2, FAM193B, EEF1D, ACO2, PCNX3, MIB2, PTGES2, GANAB, MAZ, NDUFV1, BAG6, INO80E, ANAPC2, XAB2, LMF2, DCAF15, ZNF512B, MGAT4B, POLD1, ZMIZ2, AKT1, CHPF2, PPP6R1,
PLEKHM2, ULK1, MTA1, SART1, GRINA, ZNF316, ZDHHC8, DUS1L, TBC1D9B, P4HB, RECQL4, DNM2, U2AF2, RNH1, MAP3K11, PFKL, KMT2B, GRK2, PCYT2, CENPB, HSF1, MED25, SLC52A2, ARHGDIA, TMED9,
AP5Z1, CHPF, UPF1, EHBP1L1, NAGLU, NCLN, MAN1B1, ZNF865, PARP10, WDTC1, TNK2, MAP2K2, FAAP100, PACSIN3, KDM5C, DDX54, CLUH, CHTF18, COPE, ISOC2, PILRB, SCYL1, PLXNB2, IRF2BP1, RAB5C,
BSG, CAPN15, THOP1, LTBP3, PEX6, UBALD1, CYC1, STK25, MAN2C1, UBE2M, GNB2, POLRMT, REPIN1, ADAM15, MAPK8IP3, SGSM2, FBXW5, NEURL4, NUCB1, PPP6R2, WDR81, HMG20B, CORO1B, MACROD1, SH3BP5L,
SLC4A2, BTBD2, PIEZO1, MLLT6, TCIRG1, TRAF7, LRRC45, ESRRA, MLF2, AKT1S1, ERF, TPRN, PPP1R16A, CLASRP, USP19, MRPL12, PPP1R14B, NAPA, SLC38A10, TRABD, PKD1P1, ZBTB7B, PPP1R9B, SZRD1, SLC27A4,
SSH3, ATN1, RPL8, SHARPIN, ENGASE, ABCD1, IRAK1, SEC61A1, ZNF787, INPPL1, FLOT1, HDAC10, ZNF358, KLF16, RAB35, PKN1, KIAA2013, MFN2, USP5, ARRDC1, SSBP4, RHOT2, SLC75A1, RFNG, SGSM3,
RALY, RANGAP1, PRKCSH, PSMD3, TAF1C, SRRT, RAVER1, DGKZ, USF2, PDLIM7, REXO1, KIFC2, RAD23A, ATP13A1, NDOR1, HSF4, ATXN2L, STUB1, ARFGAP1, MOGS, SBNO2, LZTR1, MYBBP1A, ATXN7L3, TLE5
